Disease: glycogen storage disease VI
Species: Homo sapiens
Database: Rat Genome Database disease ontology annotations
Description: A glycogen storage disease characterized by enlargement of the liver, moderately low blood sugar, elevated levels of acetone and other ketone bodies in the blood and moderate growth retardation.
Identifier: DOID:2754
Synonyms: glycogenosis 6; Glycogenosis Type VI; glycogenosis VI; Glycogen storage disease 6; glycogen storage disease type VI; GSD6
Parent terms: is a autosomal recessive disease; is a glycogen storage disease; is a liver disease
Evidence codes: EXP inferred from experiment; IAGP association of genotype and phenotype; ISS sequence or structural similarity

Genes annotated directly (1):
- PYGL (glycogen phosphorylase L): EXP from CTD PMID:9529348; IAGP from ClinVar; IAGP from OMIM; 16 more
